Gene set: GOBP_PHAGOCYTOSIS_ENGULFMENT
Species: Homo sapiens
Database: MSigDB 2026.2.Hs, GO biological process
Description: phagocytosis, engulfment
Exact source: GO:0006911

Members (44):
ABCA7 ADGRB1 AIF1 ALOX15 ANO6 APPL2 ARHGAP12 ARHGAP25 BECN1 BIN2 C3 CD300A CD36 CD5L CDC42 CLCN2 DOCK1 ELMO1 F2RL1 FCGR1A GATA2 GSN GULP1 HAVCR1 ITGA2
ITGAM ITGB2 MARCO MEGF10 MSR1 MYH9 NCKAP1L PLCG2 RAB31 RAC1 SH3BP1 STAP1 THBS1 TREM2 VAMP7 XKR4 XKR6 XKR7 XKR8
